Organism: Homo sapiens
Source: Harmonizome dataset HMDB Metabolites of Enzymes
Set type: metabolite
Association: protein-metabolite associations by manual literature curation
Measurement: association by literature curation

Genes (34):
APOA1, APOA4, APOA5, APOB, APOC3, APOE, CD36, CEL, CES1, CETP, CPT1A, CPT1B, CPT2, DGAT1, DGAT2, LIPA, LIPC, LIPE, LIPF, LIPG, LPL, MGLL, MOGAT1, MOGAT2, MOGAT3,
MTTP, P4HB, PLB1, PNLIP, PNLIPRP1, PNLIPRP2, PNPLA3, PNPLA4, SLC27A1

Gene set: TG(20:1(11Z)/16:0/20:5(5Z,8Z,11Z,14Z,17Z))
Link: http://www.hmdb.ca/metabolites/HMDB50353
